PMC2546447-pone.0003294.s009.xls-G11-Unnamed 5 STK19
Homo sapiens, Enrichr library Rummagene kinases

Study: PMC2546447
Set type: gene sets mined from supplementary tables of open-access papers
Resource: https://rummagene.com/

Genes (300):
TRAF4, FASTK, MYCN, DAB2IP, SHB, OPCML, FER, GPX3, WNT2B, CDKN1A, EDN1, WNT1, FGFR1, EXT1, BCL6, ERCC1, CCND3, CSK, ZMYND10, AKT1, PPP2R1B, EIF2AK2, BCL2L2, RET, ID1,
CTTN, MLLT6, IGF2, MCM6, CTSH, CASP2, IMPACT, IL11, CCNE1, RIPK2, IGF1R, KDSR, ACVR1B, PDGFB, RARRES1, CDK6, EPHB3, ABO, CDKN2A, FGF9, EGR4, TNK1, HPSE, RBL2, TNC,
ERGIC3, FZD9, CAV2, ODC1, IL17RB, OAT, PTEN, UNG, ICAM1, MAP3K9, IL12A, DNMT3B, TNFRSF10D, LAMC1, MAPK12, PGF, GPX1, NKX3-1, SMAD4, SEMA3C, PTPRG, LIG4, SEMA3F, CDC25B, HLTF,
NOTCH2, TNFSF10, SMARCA4, EPM2A, FGFR3, CCNC, HIF1A, APBA1, PPARD, ITGA6, VEGFB, PTPRF, STK11, PTGS2, PTK2, ABCC5, AREG, MYBL2, CYP1A1, ITGB1, BIRC5, HLA-DOA, KLF5, GSTP1, ICA1,
IGFBP6, BCL3, HOXA11, TNFRSF1B, CASP3, CD9, HSD17B12, MCM2, FGF12, VAV2, HHIP, RASA1, DNAJC15, TESK2, ETS2, TYK2, MTA1, LMO1, NFKB1, SHH, IRF7, PCDH1, CDH3, DSP, TK1,
FANCF, MYB, CPNE1, TP73, COL4A3, GATA6, MAP3K1, JAK2, IFNGR2, CFTR, APP, BMPR2, EPHB4, MYCL, ENC1, PSIP1, NQO1, MOS, NEU1, EPHB2, ITGA2, ABL1, GRB10, ACVR2B, PTGS1,
SYK, NUCLEOLIN, PHLDA2, RIPK4, YES1, HOXA9, DAB2, TFPI2, UBA52, PTCH1, MLH3, RAF1, TERT, RHOC, APC, CASP6, ITPR3, CCND1, TSG101, BMPR1A, SEMA3A, EPHB1, PRKAR1A, ERBB3, ERBB2,
BSG, HDAC11, ERCC6, PTK7, PAX6, EPO, PLAU, HFE, CDK10, SMAD2, FYN, MAF, TNFRSF10A, EPHA1, RRAS, CDKN2B, WNT2, CTNNA1, CSTB, SH3BP2, DNMT1, PPAT, NRAS, CD44, PITX2,
VIM, AHR, HIC1, PTPRO, CD34, SKI, WNT5A, GUCY2D, ONECUT2, TGFA, IGFBP5, ST6GAL1, BCAM, CLK1, NFKB2, DDR1, TRIP6, NOTCH1, COPG2, LAMB1, MXI1, PKD2, HBEGF, NES, TUBB3,
MYCLP1, ETV6, KRAS, JAG1, HOXC6, MECOM, ADCYAP1, DUSP4, CAV1, FHIT, PDGFA, LYN, MLH1, TGFB2, EGFR, TCF7L2, RAD54B, JUNB, PARM1, FANCG, DST, EFNA1, THBS2, CDK2, PTK2B,
MAPK14, PURA, ARNT, CDKN1C, MALT1, CTNNB1, NR2F6, PLAUR, MGMT, ROR1, TNFRSF10B, EPHB6, SEMA3B, IGF2R, IFNGR1, CDKN1B, RASGRF1, CADM4, FAS, MLLT3, TNFRSF10C, DHCR24, ABL2, TYRO3, CSF1,
E2F3, WRN, TIMP2, PPARG, TMEM63A, MMP9, HIC2, TFRC, COL6A1, TMEFF2, MAP2K6, DLL1, CCR5, ETS1, JAG2, ITGB4, TGFBR3, HDAC5, LRRC32, NEO1, IRF5, GAS1, ABCG2, ACVR1C, EPS8
